Organism: Homo sapiens
Source: Enrichr library Rummagene transcription factors
Set type: gene sets mined from supplementary tables of open-access papers
Resource: https://rummagene.com/

Genes (911):
AAAS, AARS1, ABCB7, ABCF1, ABCF3, ACAA2, ACACA, ACADM, ACADVL, ACAT1, ACLY, ACO1, ACO2, ACOT7, ACOX1, ACSL3, ACSL4, ACTN4, ADAR, AHCTF1, AHCY, AHNAK, AIFM1, AK2, AKR1B1,
AKR7A2, AKR7A3, AKR7L, ALDH18A1, ALDH3A2, ALDOA, ALG1, ALG1L2, ANXA1, AP2A1, AP2B1, AP2M1, APEH, APEX1, API5, APIP, APRT, ARCN1, ARFGEF2, ARHGDIA, ARPC1B, ARPC2, ASCC3, ASNS, ASPH,
ASS1, ATIC, ATP1A1, ATP2A2, ATP2B1, ATP5F1A, ATP5F1B, ATP5F1C, ATP5PD, ATP5PO, ATP6V1A, ATXN2, ATXN2L, B4GALT1, BAG6, BCAP31, BLMH, BOLA2, BOLA2B, BOP1, BRIX1, BUB3, BZW1, C1QBP, C4BPA,
CAD, CALR, CAMK2G, CAND1, CANX, CAP1, CAPG, CAPRIN1, CAPZA1, CARM1, CARS1, CAT, CBR1, CBX3, CCAR2, CCNT1, CCT2, CCT3, CCT4, CCT5, CCT6A, CCT7, CCT8, CD109, CDC37,
CDC42, CDC5L, CDK1, CEBPZ, CERS2, CFL1, CHAMP1, CHD4, CHERP, CHORDC1, CISD1, CKAP4, CKB, CLCC1, CLIC1, CLPTM1L, CLTC, CLUH, CMBL, CNDP2, CNOT1, COLGALT1, COPA, COPB1, COPB2,
COPG1, CORO1C, CPA4, CPS1, CPSF1, CPT2, CRIP2, CRTAP, CRYZ, CS, CSDE1, CSE1L, CSPG4, CSRP1, CSTB, CSTF2, CSTF3, CTCF, CTH, CTNNA1, CTNNB1, CTPS1, CUL1, CUL2, CUL4A,
CYB5R3, CYC1, CYCS, CYFIP1, CYRIB, DARS1, DCAF13, DCTN1, DDB1, DDOST, DDX1, DDX17, DDX18, DDX21, DDX39A, DDX39B, DDX42, DDX46, DDX47, DDX5, DDX56, DDX6, DEK, DHCR24, DHCR7,
DHTKD1, DHX15, DHX16, DHX30, DHX38, DHX9, DIS3, DLD, DLST, DNAJA1, DNAJB1, DNAJC10, DNAJC11, DNM1L, DNM2, DNMT1, DPP9, DPYSL2, DSG1, DSG2, DSP, DYNC1H1, DYNC1I2, DYNLL1, ECHS1,
ECI1, ECPAS, EEF1B2, EEF1E1, EEF1G, EEF2, EFTUD2, EGFR, EHD1, EIF2A, EIF2S1, EIF2S2, EIF3A, EIF3B, EIF3D, EIF3E, EIF3F, EIF3H, EIF3I, EIF3L, EIF3M, EIF4A1, EIF4A2, EIF4A3, EIF4G1,
EIF4G2, EIF5, EIF5B, ELAC2, ELAVL1, ELP1, EMC1, EMG1, EML2, ENO1, EP300, EPHX1, EPRS1, ERAP1, ERC1, ERGIC1, ERGIC3, ERMP1, ERP29, ESD, ESYT1, EXOSC10, EZR, FADS1, FAM120A,
FARSB, FASN, FASTKD4, FEN1, FH, FKBP4, FLII, FLNA, FLNB, FSCN1, FTH1, FUBP1, G3BP1, G6PD, GAA, GALNT2, GANAB, GAPDH, GART, GBE1, GBF1, GCN1, GDA, GDI2, GEMIN4,
GEMIN5, GFPT1, GGH, GIGYF2, GLO1, GLRX3, GMPS, GNB2, GNE, GNL3, GOT1, GOT2, GPD2, GPI, GSPT1, GSR, GSS, GSTT1, GTF3C1, GTPBP4, GUSB, H6PD, HACD3, HADHA, HAT1,
HCFC1, HDAC2, HDLBP, HEXA, HEXB, HGS, HK2, HLTF, HNRNPA0, HNRNPA2B1, HNRNPD, HNRNPDL, HNRNPF, HNRNPH1, HNRNPH2, HNRNPH3, HNRNPK, HNRNPL, HNRNPM, HNRNPR, HNRNPU, HNRNPUL2, HPD, HPDL, HSD17B10,
HSD17B4, HSDL2, HSP90AA1, HSP90AA4P, HSP90AB1, HSP90AB3P, HSP90B1, HSP90B2P, HSPA4, HSPA5, HSPA8, HSPA9, HSPB1, HSPD1, HSPH1, HUWE1, HYOU1, IARS1, IARS2, IDE, IDH1, IGF2BP3, ILF2, ILF3, ILK,
IMPDH2, IPO5, IPO7, IPO9, IQGAP1, ITGA1, ITPR1, ITPR3, JUP, KARS1, KHDRBS1, KHSRP, KIF5B, KPNA2, KPNB1, KTN1, KYNU, LANCL1, LARP1, LARS2, LASP1, LBR, LCLAT1, LDHA, LDHB,
LETM1, LGALS3, LIMA1, LIMCH1, LMAN1, LMAN2, LMNA, LMNB1, LMO7, LONP1, LPCAT3, LRBA, LRPPRC, LRRC59, LTA4H, LUC7L, MACF1, MACROH2A1, MAGT1, MAN2A1, MAP4, MAPK1, MAT2A, MAT2B, MATR3,
MCCC1, MCM2, MCM3, MCM4, MCM5, MCM7, MDH1, MDH2, MED23, MEPCE, MIF, MISP, MKI67, MNDA, MOGS, MOV10, MRE11, MSH2, MSH6, MSN, MTA1, MTA2, MTAP, MTCH2, MTHFD1,
MTHFD1L, MTOR, MTREX, MTRR, MVP, MYBBP1A, MYG1, MYH9, MYL6, MYO1C, MYO1E, MYOF, NAA15, NAMPT, NAP1L1, NAP1L4, NARS1, NAT10, NCAPD2, NCEH1, NCKAP1, NCLN, NDC1, NDUFA9, NIBAN2,
NKRF, NLE1, NLN, NME1, NMT1, NOB1, NOL6, NONO, NOP2, NOP56, NOP58, NPEPPS, NPLOC4, NPM1, NRDC, NSUN2, NUCLEOLIN, NUDC, NUDT5, NUFIP2, NUMA1, NUP133, NUP155, NUP160, NUP188,
NUP205, NUP210, NUP214, NUP62, NUP93, NUP98, OGDH, OGFOD1, OGT, OSBP, OXCT1, OXSR1, P4HA1, P4HB, PA2G4, PABPC4, PAFAH1B1, PAFAH1B3, PAICS, PAK1IP1, PAPSS2, PARK7, PARP1, PC, PCBP1,
PCBP2, PCCA, PCK2, PCMT1, PCNA, PCYOX1, PDCD11, PDCD6IP, PDHA1, PDHB, PDIA3, PDIA4, PDIA6, PDLIM5, PDPR, PDS5A, PDS5B, PDXK, PEPD, PES1, PFAS, PFKL, PFKM, PFKP, PFN1,
PGAM1, PGAM4, PGD, PGK1, PGM1, PGM3, PHB1, PHGDH, PICALM, PIGK, PIGT, PIK3R4, PITRM1, PKM, PKN2, PLA2G4A, PLAA, PLEC, PLIN3, PLOD1, PLOD2, PLOD3, PLRG1, PLS3, PNP,
PNPT1, POGZ, POLD1, POLR2A, POLR2B, POLRMT, POP1, POR, PPA1, PPAN, PPAN-P2RY11, PPIA, PPIB, PPME1, PPP1CA, PPP2R1A, PPP2R5D, PRDX1, PRDX2, PRDX3, PRDX4, PRDX6, PREP, PRKCA, PRKDC,
PRMT1, PRMT5, PRPF19, PRPF3, PRPF4, PRPF40A, PRPF6, PRPF8, PRRC2A, PRRC2B, PSAT1, PSMA1, PSMA3, PSMA4, PSMA5, PSMA6, PSMA7, PSMB4, PSMB5, PSMB7, PSMC1, PSMC2, PSMC3, PSMC6, PSMD1,
PSMD13, PSMD14, PSMD2, PSMD3, PSMD5, PSMD6, PTBP1, PTGES3, PTPN23, PTPRF, PTRH2, PUF60, PWP2, PYCR1, PYGB, PYGL, PYHIN1, QTRT2, RAB1A, RAB1B, RAB1C, RAB2A, RAB7A, RAC1, RACK1,
RAD50, RAN, RANBP2, RANGAP1, RARS1, RAVER1, RBBP7, RBM12, RBM12B, RBM14, RBM14-RBM4, RBM15, RBM26, RBM27, RBM28, RBM39, RCC2, RDH11, RECQL, REEP5, RFX1, RHOA, RNF40, RNPEP, ROCK2,
RPL10A, RPL11, RPL12, RPL13, RPL13A, RPL15, RPL17, RPL18, RPL18A, RPL19, RPL21, RPL23A, RPL24, RPL27A, RPL28, RPL29, RPL3, RPL30, RPL34, RPL35A, RPL36, RPL4, RPL5, RPL6, RPL7,
RPL7A, RPL8, RPL9, RPN1, RPN2, RPRD2, RPS11, RPS12, RPS14, RPS15A, RPS16, RPS2, RPS20, RPS23, RPS25, RPS26, RPS26P11, RPS28, RPS3, RPS3A, RPS4X, RPS5, RPS6, RPS6KA1, RPS6KA3,
RPS8, RPS9, RPSA, RPSA2, RRM1, RRP12, RTCB, RTN4, RUVBL1, RUVBL2, SART3, SCAMP3, SDHA, SDHB, SDHC, SEC16A, SEC22B, SEC23A, SEC23B, SEC23IP, SEC24A, SEC24B, SEC24C, SEC24D, SEC31A,
SEC63, SEH1L, SELENBP1, SERBP1, SERPINB5, SERPINB6, SERPINH1, SF1, SF3A3, SF3B1, SF3B2, SF3B3, SF3B4, SFPQ, SFXN1, SGSH, SHMT2, SIN3A, SKP1, SLC16A3, SLC25A13, SLC25A3, SLC25A5, SLC27A2, SLC30A1,
SLC30A7, SLC35B2, SLC38A2, SLC39A6, SLC3A2, SLC4A7, SLC7A5, SMARCA4, SMARCA5, SMARCC1, SMARCC2, SMARCD1, SMARCD2, SMC1A, SMC3, SMCHD1, SMU1, SND1, SNRNP200, SNRNP70, SNW1, SOAT1, SOD2, SON, SPAG9,
SPTAN1, SPTBN1, SQSTM1, SRP68, SRP72, SRPRA, SRRM2, SRRT, SRSF11, SSBP1, SSRP1, STAG2, STEAP4, STIM1, STIP1, STK26, STOM, STRAP, STRBP, STRN, STRN3, STT3A, STT3B, SUPT16H, SURF4,
SVIL, SYNCRIP, TAGLN2, TALDO1, TAOK3, TAP1, TARS1, TBC1D15, TBCA, TBL3, TCERG1, TCP1, TECR, TFIP11, TFRC, TGFBR1, THOC2, THOP1, TJP1, TKT, TLE3, TLN1, TM9SF2, TM9SF3, TM9SF4,
TMED10, TMEM214, TMEM33, TMEM43, TMPO, TNPO1, TOP2A, TOP2B, TPI1, TPP2, TPR, TRAP1, TRIM25, TRIM28, TRIP13, TSLIG3A, TSPO, TSR1, TTC13, TTLL12, TUBA1C, TUBA4A, TUBB, TUBGCP2, TUFM,
TXN, TXNDC5, TXNRD1, TYMP, U2AF2, UBA1, UBA2, UBA6, UBAP2, UBAP2L, UBR4, UGGT1, UGP2, UPF1, UQCRC1, USP39, USP5, USP7, UTP14A, UTP14C, UTP20, UTP4, UTRN, VARS1, VCL,
VCP, VDAC2, VIM, VPS29, VPS35, WARS1, WDR1, WDR3, WDR33, WDR36, WDR44, WLS, XPNPEP1, XPO1, XPO5, XPOT, XRCC5, XRCC6, XRN1, XRN2, YARS1, YLPM1, YTHDF3, YWHAB, YWHAE,
YWHAG, YWHAQ, YWHAZ, ZC3HAV1, ZFR, ZMPSTE24, ZNF207, ZNF384, ZNF574, ZNF629, ZYX

Set: PMC6981130-41467 2019 14235 MOESM9 ESM.xlsx-FICD KD-Unnamed 6 AR
Study: PMC6981130
